Structure: AVE
Species: Caenorhabditis elegans
Database: WormBase anatomy annotations
Description: Neuron class of two interneurons with cell bodies situated in the lateral ganglion close to the ring neuropile.
Identifier: WBbt:0006819
Parent terms: is a command interneuron
Child terms with annotated genes: AVER (350); AVEL (350)

Genes expressed here (2):
- rig-5 (Ig-like domain-containing protein): enriched, WBPaper00050990; WBPaper00061651
- sto-6 (Band 7 domain-containing protein): enriched, WBPaper00050990; WBPaper00061651

Genes expressed here: enriched, WBPaper00037950 (364):
aat-5, ace-4, acr-15, acr-16, acr-3, acr-6, acr-9, acsd-1, add-1, ador-1, aprt-1, asp-9, avr-14, B0284.3, B0361.4, B0478.3, btb-4, btbz-2, C03H5.6, C04E7.3, C04H5.7, C05B5.4, C05C12.6, C05D12.3, C05G5.5,
C06E1.7, C09F5.3, C15C8.5, C15F1.8, C16C10.8, C16C8.9, C18H9.6, C25A8.5, C26B2.2, C27F2.6, C29H12.6, C33C12.1, C34B2.4, C35E7.10, C35E7.11, C44H4.8, C47A10.12, C50H11.13, C51E3.9, C52A10.3, C52A11.3, C55A6.1, cah-2, cah-6, calf-1,
cat-1, cca-1, ccb-1, cdh-10, cdkl-1, ceh-39, ceh-41, cho-1, cht-3, cids-1, cka-2, cla-1, clec-193, clec-261, cmk-1, coq-4, cpx-1, cwc-15, D1005.6, D1007.10, D2085.7, ddl-3, ddx-10, dgk-1, dhhc-2,
dkf-2, dmd-5, dmsr-1, dmsr-4, dmsr-5, dnj-23, dop-1, drn-1, E02C12.11, E02H9.9, E03H12.5, eat-4, ech-3, etr-1, F02E9.1, F09B9.5, F09E10.7, F10E9.11, F10G2.7, F16G10.13, F18A11.3, F19B10.1, F19C6.3, F23C8.11, F23H12.7,
F25F8.1, F25H2.12, F29A7.4, F31F6.3, F32B5.7, F32D8.15, F35C8.8, F35H12.1, F36D4.1, F36D4.4, F36G9.15, F42C5.6, F42D1.4, F43C11.12, F44E2.3, F45F2.9, F46B6.2, F46C5.2, F46C5.7, F46G11.4, F48F7.5, F53B7.4, F54E4.3, F55C12.4, F55D10.4,
F57E7.4, F59A6.2, fax-1, fbxa-106, fbxa-11, fbxa-20, fbxa-221, fbxa-222, fbxa-42, fbxa-43, fbxa-80, fbxa-90, fbxc-23, fbxc-57, feh-1, fipr-17, flp-11, flp-7, frm-8, frpr-19, frpr-7, frpr-9, gar-1, gbb-1, gex-4,
gfi-1, gfrl-1, glb-2, glb-23, glb-3, glb-33, glr-4, glrx-5, gnrr-4, gnrr-5, got-1.3, gpap-1, gpcp-1, grk-2, hda-11, hex-1, hrpu-1, ilcr-1, inx-19, irk-3, jmjd-2, K01C8.2, K01F9.2, K02E11.4, K02F2.5,
K04C2.7, K08E7.6, K09C8.8, K11D2.4, klp-4, kvs-2, lad-2, lgc-51, lgc-54, lin-2, ltah-1.2, lys-7, M01F1.4, M03F8.6, M106.7, madf-9, mgl-2, mod-1, molo-1, mpz-1, mrps-7, nanp-1, neto-1, nlf-1, nlg-1,
nlp-11, nlp-13, nlp-40, nlp-41, nlp-8, nmr-1, npr-11, npr-13, npr-14, npr-33, npr-40, npr-42, npr-45, npr-5, npr-7, nssp-33, nssp-40, nssp-42, nssp-43, nssp-77, oct-1, osgn-1, pck-1, pde-1, pdfr-1,
phm-2, picd-1, pigx-1, pkc-2, plr-1, pmlr-1, pqbp-1.2, prp-38, psr-1, ptb-1, R04A9.6, R04E5.7, R05D7.3, R07B1.11, R12B2.2, R13A1.1, rab-3, rabi-1, rgs-1, rgs-6, rimb-1, rol-6, rpac-19, rpy-1, rskn-1,
saeg-1, seb-3, set-11, sipa-1, snn-1, snpc-3.3, snt-1, snt-3, snu-23, soc-2, sol-1, spe-9, spp-4, sprr-2, sprr-3, spv-1, srab-24, srd-65, srh-300, srsy-2, srt-26, sshk-1, stg-1, stg-2, str-16,
str-40, syd-1, syg-1, T05A8.8, T06F4.1, T07A9.15, T07D3.4, T08B6.1, T14G12.6, T15B7.1, T19D7.5, T20B3.14, T24C12.3, T24F1.4, T26H5.9, tag-180, tap-1, tbc-8, tbcc-1, tdc-1, tkr-3, tofu-7, tpa-1, trk-1, trxr-2,
twk-2, twk-32, twk-40, twk-46, ubc-22, unc-31, unc-71, unc-75, unc-77, unc-79, unc-80, upp-1, vps-36, W04A8.5, W04G5.7, W05E10.5, W09C5.9, W09G12.9, W09G3.7, wdr-37, Y105C5A.17, Y105C5B.19, Y105E8A.1, Y105E8A.28, Y116A8A.4,
Y17D7B.2, Y35H6.3, Y37E11AL.4, Y39A3A.3, Y40H7A.11, Y41D4B.24, Y41E3.22, Y41E3.7, Y44A6D.6, Y44A6D.7, Y48C3A.5, Y49E10.27, Y49G5A.1, Y52B11A.3, Y54E10BL.3, Y54G2A.41, Y59C2A.2, Y59C2A.3, Y64G10A.2, Y67A10A.7, Y67D8C.9, Y69H2.7, Y73B3A.3, Y73F8A.5, ZC15.1,
ZC15.10, ZC15.5, ZC266.1, ZC334.12, ZC581.9, zfh-2, ZK1067.4, ZK131.11, ZK1320.11, ZK721.4, ZK792.5, ZK849.1, ZK930.2, zwl-1

Genes expressed here: enriched, WBPaper00037950; WBPaper00050990 (30):
hst-3.2, nlr-1, F40D4.13, nep-11, T26E3.10, twk-39, Y106G6G.2, F47F2.1, glb-6, xpd-1, dop-2, C06G4.4, gpr-158, lgc-53, cdh-1, twk-17, C24D10.5, acc-4, frpr-14, hot-8, npr-32, Y46D2A.1, F52H2.1, ser-4, F16B3.3,
glb-29, rig-3, egl-36, ZK721.3, nca-2

Genes expressed here: enriched, WBPaper00037950; WBPaper00061651 (27):
agr-1, AH9.6, atic-1, C08G9.1, C23H3.9, C31H5.5, cex-1, DH11.5, dyc-1, dyrb-1, F53F8.6, flp-18, glb-18, glr-1, gopc-1, K09E4.4, kcc-2, lin-11, nlp-15, nlp-21, nlp-57, nssp-82, odr-2, R12B2.8, unc-42,
W02C12.2, zig-8

Genes expressed here: enriched, WBPaper00037950; WBPaper00050990; WBPaper00061651 (6):
- nmr-2 (Ionotropic glutamate receptor C-terminal domain-containing protein;PBPe domain-containing protein)
- dop-5 (G-protein coupled receptors family 1 profile domain-containing protein)
- lgc-39 (Ligand-Gated ion Channel)
- pept-3 (Peptide transporter 3)
- gbb-2 (Gamma-aminobutyric acid type B receptor subunit 2)
- glr-5 (GLutamate Receptor family (AMPA))

Genes expressed here: enriched, WBPaper00050990 (237):
B0348.2, trp-2, mcm-2, kvs-1, C41H7.2, sphr-1, K11H12.9, immp-1, Y111B2A.2, C45G9.12, F41G3.10, npr-29, F49B2.7, taf-7.2, erh-2, madd-3, cku-70, D1081.4, Y73B6BL.288, R07B7.2, efn-4, srp-2, nspa-7, F45G2.7, F46C3.7,
cfz-2, F36H12.4, F08B4.8, C07G3.10, C12D5.4, sulp-1, tofu-6, clc-7, spp-26, Y47D3A.34, set-19, cylc-2, Y37F4.1, Y57A10C.9, F23C8.3, H04M03.12, C46A5.6, T13F3.8, tmem-132, acdh-13, F59A7.5, Y54G11A.14, Y52B11A.11, Y49A10A.2, npr-35,
C37H5.13, M05D6.8, tig-2, ZK1098.9, Y53F4A.2, ugt-29, K01A6.4, rde-10, T10D4.6, nspa-6, F28H6.4, R10E9.2, C39F7.1, M04G7.1, del-1, Y54F10AM.11, cpb-1, pph-6, F52D10.4, irld-14, Y113G7C.1, nspa-4, glb-22, nspc-2, frpr-18,
prhg-1, Y87G2A.20, rpi-2, arrd-16, dbd-15, zig-4, nlp-56, C06A12.3, F45E1.2, ubc-17, ZK994.6, ceh-17, ZK909.6, enu-3.4, cyp-14A1, nspc-4, R10D12.6, F54B3.4, C01G5.4, ipp-5, Y73B3A.4, nspd-3, M05B5.7, R09E10.13, hmg-20,
T23F2.2, F36D1.9, ZC412.5, zfr-1, bath-30, enri-2, lsm-4, arrd-26, C32E8.12, F52F10.2, nspc-1, twk-16, ceh-24, K09G1.2, nssp-39, rab-11.2, Y23H5A.2, K10C2.12, enu-3.2, gly-12, slo-1, F17A9.4, frpr-21, C09G1.4, Y62H9A.3,
dyf-5, nssp-80, ddn-2, W02D9.7, Y54G2A.16, K07A1.13, elo-8, ksr-1, msp-65, nssp-46, tmem-39, sro-1, M04C7.4, ptr-12, srt-7, T02E1.6, F59A7.2, sfxn-2, elli-1, elmd-1, R148.5, spe-15, F47B3.4, sydn-1, slcf-2,
Y32G9B.1, ins-11, wshc-4, F31B12.3, glc-3, Y22D7AL.7, gst-9, ttr-7, ecps-1, K07H8.5, F19C7.4, Y76B12C.9, Y47G6A.3, pll-1, F54F7.3, Y54G11A.3, fnci-1, eipr-1, nssp-29, tbx-34, Y43F8B.28, T23G11.1, glb-7, C10C6.7, F08C6.5,
klc-1, cyp-13A8, Y73F4A.1, rab-37, ahr-1, pdk-1, mbtr-1, F27C1.4, npr-4, T01C1.4, nlp-70, spg-7, F41E6.1, dmsr-6, chtl-1, ceh-6, Y14H12B.2, tfg-1, inx-22, C24A11.1, T28H10.1, Y9D1A.1, acr-12, Y39F10C.1, R12B2.3,
glb-19, F21A3.2, Y49F6B.8, F43G9.21, kqt-1, tpp-2, R12G8.1, lgc-46, C01G10.14, EGAP5.1, T05A10.6, C36H8.1, zyg-1, snpc-1.2, F10G7.10, npr-23, smc-3, BE10.1, prom-1, C47E8.3, F09E5.9, F36D1.12, F08G12.1, Y51B9A.7, F53A2.3,
dmsr-3, nspc-3, mina-1, C45H4.14, C56A3.8, enu-3.6, enu-3.5, ins-13, lin-8, mppa-1, scd-2, ntr-2

Genes expressed here: enriched, WBPaper00061651 (38):
- C05D12.7 (uncharacterized protein)
- C09G5.13 (DUF19 domain-containing protein)
- C50C3.5 (putative calcium-binding protein C50C3.5)
- CD4.1 (Transmembrane protein 119)
- ctc-1
- ctc-2
- ctc-3
- egl-23 (Potassium channel domain-containing protein)
- egl-30 (Guanine nucleotide-binding protein subunit alpha)
- F26F12.8 (uncharacterized protein)
- F43C9.2 (Calmodulin;EF-hand domain-containing protein)
- F44E5.4 (Heat shock protein 70)
- F44E5.5 (Heat shock protein 70)
- F46C5.4 (uncharacterized protein)
- flp-6 (QQDSEVEREMM)
- gst-5 (glutathione transferase;putative glutathione S-transferase 5)
- hsp-110 (Heat shock protein 110)
- hsp-16.11 (Heat shock protein Hsp-16.1/Hsp-16.11)
- hsp-16.2 (Heat shock protein hsp-16.2;SHSP domain-containing protein)
- hsp-16.41 (Heat shock protein Hsp-16.41)
- hsp-70 (Heat shock protein 70)
- lap-2 (Putative aminopeptidase W07G4.4)
- lntl-1 (LIN-24 (Twenty-four) Like)
- lst-4 (PX domain-containing protein;Sorting nexin lst-4)
- mcp-1 (GDP-D-glucose phosphorylase 1)
- mec-12 (Detyrosinated tubulin alpha-3 chain)
- msa-1 (uncharacterized protein)
- MTCE.33
- ncam-1 (NCAM (neural cell adhesion molecule) homolog)
- ND5 (NADH dehydrogenase subunit 5)
- nssp-28 (UPF0506 domain-containing protein)
- nssp-58 (Protein quiver)
- sbt-1 (Neuroendocrine protein 7B2)
- tent-5 (polynucleotide adenylyltransferase)
- tpan-1 (Antitoxin)
- ugt-50 (Putative UDP-glucuronosyltransferase ugt-50;UDP-glucuronosyltransferase;glucuronosyltransferase)
- Y53F4B.51 (uncharacterized protein)
- Y69H2.17 (CUB domain-containing protein)

Further genes annotated to more specific terms (258):
ser-1, Y110A2AL.4, Y40C5A.4, M01H9.5, ZK867.2, nsf-1, ast-1, C01G5.25, acc-1, ceh-100, ubr-1, T23F2.5, acr-2, Y17G9B.2, unc-76, F47G4.4, dop-3, magi-1, R13H4.5, ceh-89, jnk-1, hil-7, cah-1, lin-24, frm-3,
F39B2.3, C17E4.19, ZK54.3, cutl-28, twk-37, far-2, B0041.11, ceh-38, igcm-4, K01D12.5, hst-6, ZC443.4, F26F12.3, slc-17.1, mfsd-8.2, ccep-135, ZK512.11, ZC443.2, paf-2, fmi-1, T05B11.7, kel-8, lelo-3, hmit-1.3, wrk-1,
fbxb-115, fbxa-64, F21D9.11, AH9.4, fbxb-7, egl-46, crh-1, gakh-1, M176.5, trpp-9, Y43F8C.3, ceh-21, ace-2, F53C3.4, C31H1.1, Y6E2A.10, tag-244, rpm-1, Y71G12B.31, F38B6.6, htp-1, cam-1, pxf-1, C35C5.10, ttr-6,
his-61, tor-2, F10G2.4, uev-1, lgc-56, acy-1, ceh-44, T19D7.7, R10E11.5, ift-43, C03A3.1, unc-3, F23C8.13, srsx-30, ceh-30, C17E4.1, T01D3.3, ptrg-1, cdh-4, fbxb-37, egl-21, ccdc-149, ceh-58, sox-3, gpa-7,
C17H11.6, ins-17, F53C3.5, nhr-154, trt-1, lron-7, T04F8.9, srx-18, fem-1, nssp-84, msi-1, R02F2.1, crml-1, K09F6.13, dbd-10, T28D9.1, Y17G7B.22, tbc-18, cyld-1, sad-1, C42D4.18, F33A8.7, lron-11, sdz-16, blos-9,
ftt-2, ceh-82, exc-7, C54E10.6, acr-14, H11E01.3, C11E4.8, cat-6, rev-1, txt-19, str-81, gnrr-1, fbxa-137, sol-2, prmn-1, unc-17, F35D2.3, mkk-4, unc-7, zag-1, jip-1, F15G9.1, glr-2, gab-1, arrd-4,
F57B7.2, eva-1, got-1.2, hlh-16, add-2, F32D1.3, F13E9.11, F46H5.3, sax-3, hinf-1, B0294.1, ceh-48, hlh-14, magu-3, col-122, cpd-2, cdh-9, kola-3, F28C10.4, K05F6.14, F48E3.6, dod-17, atf-2, rig-6, rab-19,
ZK783.7, his-35, ttr-3, T23B12.6, cccp-1, C17E4.20, ncs-1, K12H6.4, jkk-1, max-1, F16F9.1, gpb-1, tbc-7, mtm-5, madf-3, frpr-4, egl-44, Y39A1A.24, F28C10.1, ceh-74, ZC443.3, gadr-2, cank-26, flp-1, his-41,
Y11D7A.3, F15E6.6, his-37, sto-2, arp-1, ceh-8, marc-4, clik-3, F36H1.11, F11C1.7, ocr-2, lin-41, C14A11.2, gsp-4, M57.1, clec-266, R02D5.1, flh-2, rig-1, tmed-13, nssp-60, tax-6, pbo-5, grld-1, F28E10.1,
ric-19, B0395.3, fbxc-29, F53H4.4, lron-15, oops-1, mnr-1, nlp-59, nsy-7, ceh-88, glb-10, K04C2.3, C18E9.8, frpr-16, F35A5.8, R07H5.11, ncs-2, F21C10.3, nmtn-1, pag-3, hsd-2, hsp-16.48, mab-21, cls-3, ilys-4,
nlp-12, unc-53, mab-20, Y71G12B.18, Y44E3A.1, syd-9, kpc-1, tsp-14
